Transcription factor: WIZ (WIZ zinc finger)
Species: Homo sapiens
Database: ChEA3 tissue library, osteoblast
Content: genes co-expressed with the factor in samples of this tissue

Co-expressed genes (300):
TMEM184B, SYVN1, ANKRD11, PLPPR2, MORC2, RRBP1, RERE, MARVELD1, FAM234A, C11orf24, SEC16A, PLOD3, ANKRD52, BET1L, ZBTB45, SRPRA, BCL9L, ARID1A, EIF4G1, DAGLA, RAI1, CAMKK2, CYB5R3, CARM1, UBE2Q1,
GPAT4, SLC35A2, BCL9, ARHGAP1, ZNF384, SLC45A4, YTHDF1, ZNF777, POM121, GLYR1, GOLGA2, CEP170B, TBC1D13, TESK1, KMT2D, NDEL1, SCAMP2, SETD1B, BRD4, FAM222B, MPRIP, TBC1D25, NAA60, SLC35C1, PIGT,
PPRC1, EHD2, ATN1, PPIL2, UBQLN2, TOM1L2, COL1A1, CREB3L1, PIP5K1C, SLC39A7, MTF1, FHIP2B, NCDN, TFCP2, RIPOR1, SPRYD3, GALNT2, MARK2, POFUT1, MUM1, DLGAP4, NCOA6, TEX261, KMT5A, ANKRD34A,
MLXIP, RPN2, FSCN1, ATP13A1, PRR12, PRDM2, ATG9A, POM121C, FKBP10, ZDHHC5, SRF, CDC42BPB, SLC38A12, ERBB2, TRAPPC14, MBD1, CEP104, XXYLT1, ARL8A, GPC1, BACE1, DVL3, HNRNPUL2-BSCL2, TFE3, SLC29A3,
TMEM256-PLSCR3, CAMTA2, ZYX, RTL8C, IPO13, MOB3A, SRCAP, SLC7A1, LPCAT4, RTL8B, TAF4, PROSER1, CCDC92, RUSC2, EMC10, FBRS, NPRL3, FAM120A, IKZF4, SP2, OS9, XPO6, POFUT2, RP11-274B21.3, CDR2L,
PIGS, PDPK1, ZNF827, ZNF142, MON1B, MCM3AP, GPATCH8, SLC25A1P5, GBF1, HSPA5, MAGED1, TICAM1, CLCF1, ATP2A2, CUEDC1, DENND4B, CDC42EP1, CNOT12, SPEN, FGD1, MGRN1, SEC24D, ZNF764, LRRFIP1P1, COL6A2,
AP3D1, GSPT2, EXTL3, MIDN, LRFN3, NECTIN1, SLC41A1, ZFAND3, SCAMP3, FOXJ2, PPP1R9B, PIAS3, ATF7, GNB1, PRAF2, MBD6, MMP17, LARP1, RHOB, WASF2, HYOU1, NFYA, PCBP4, C17orf107, MAP7D1,
SMG7, MAML1, AHDC1, FAM120B, SERPINH1, SIDT2, ATP13A2, MLLT1, CKAP4, PRCC, CHAC1, CYB561D1, SNAPC2, WIPF2, CUX1, ZNF319, SUFU, SLC9A1, SDC3, SELENON, SYN1, TADA2B, TMEM214, APMAP, ELOVL1,
FOXC2, ZDHHC8, BICD2, ZNF512B, DUSP7, NOMO1, ZNF532, TAOK2, R3HDM4, JRKL, SUPT6H, MOGS, PRMT2IP, CD276, ZNF575, ENTPD4, SLC10A3, ATXN1L, CHMP7, SPARC, SKI, EP400, ARHGEF40, EMILIN1, KIF7,
SCAF4, BGN, NCKAP5L, MAPRE3, TNRC6A, VPS26B, CLPTM1, MEF2D, SLC4A2, ZBED4, STIMATE, HIRA, ZDHHC9, AMPD2, CTC-281F24.5, H1-9P, FKRP, SUN2, PHLDB1, RGP1, FUBP3, CCDC9, PHF8, UBAP2L, CSRNP2,
ATXN7L3, ACTN1, PPARD, BLOC1S3, RPRD2, ARMCX2, MFAP2, PAFAH2, SMPD1, RUSF1, CHPF, COG7, MTCL2, EIF4G3, CHERP, RNF216, PCDHGC3, PJA1, EVL, GORASP1, AADAT, SIN3B, TGOLN2, AMMECR1L, PACS1,
ARFGAP1, KCTD10, EFEMP2, NCOA5, GLI2, FAM168B, SSH1, NADK, C2CD2L, ARCN1, PRRC2A, PLBD2, COL6A1, DGCR8, TMEM43, FAM171A1, UBTF, NUDT17, ZNF155, SLC25A22, SLC39A13, PLEKHG2, GPR107, FGFRL1, RHBDD1
